Acrosome (subcellular location)
Homo sapiens, Human Protein Atlas

Genes (112):
- ACRV1 (acrosomal vesicle protein 1)
- ACTL9 (actin like 9)
- ACTRT3 (actin related protein T3)
- ANK2 (ankyrin 2)
- ARL13A (ARF like GTPase 13A)
- ARL13B (ARF like GTPase 13B)
- ATAD3A (ATPase family AAA domain containing 3A)
- ATAD3B (ATPase family AAA domain containing 3B)
- ATP8A2 (ATPase phospholipid transporting 8A2)
- B9D1 (B9 domain containing 1)
- BBS4 (Bardet-Biedl syndrome 4)
- BBS5 (Bardet-Biedl syndrome 5)
- BBS9 (Bardet-Biedl syndrome 9)
- BCL2L1 (BCL2 like 1)
- C2CD3 (C2 domain containing 3 centriole elongation regulator)
- C7orf33 (chromosome 7 open reading frame 33)
- CACNA1B (calcium voltage-gated channel subunit alpha1 B)
- CACNA1G (calcium voltage-gated channel subunit alpha1 G)
- CACNA1I (calcium voltage-gated channel subunit alpha1 I)
- CACNA1S (calcium voltage-gated channel subunit alpha1 S)
- CAPN11 (calpain 11)
- CATSPERT (catsper channel auxiliary subunit tau)
- CCDC181 (coiled-coil domain containing 181)
- CCDC39 (coiled-coil domain 39 molecular ruler complex subunit)
- CCDC91 (coiled-coil domain containing 91)
- CDK1 (cyclin dependent kinase 1)
- CEP135 (centrosomal protein 135)
- COX5B (cytochrome c oxidase subunit 5B)
- CPAP (centrosome assembly and centriole elongation protein)
- DCDC2 (doublecortin domain containing 2)
- DCST1 (DC-STAMP domain containing 1)
- DCTN1 (dynactin subunit 1)
- DKKL1 (dickkopf like acrosomal protein 1)
- DNAAF6 (dynein axonemal assembly factor 6)
- DNAL1 (dynein axonemal light chain 1)
- DNAL4 (dynein axonemal light chain 4)
- DYNLT1 (dynein light chain Tctex-type 1)
- ENSG00000251569
- ENSG00000256500
- FAF1 (Fas associated factor 1)
- FAM187A (family with sequence similarity 187 member A)
- FMR1NB (FMR1 neighbor)
- HAUS6 (HAUS augmin like complex subunit 6)
- HIP1 (huntingtin interacting protein 1)
- IL4I1 (interleukin 4 induced 1)
- IQCN (IQ motif containing N)
- ITGB6 (integrin subunit beta 6)
- ITLN1 (intelectin 1)
- IZUMO2 (IZUMO family member 2)
- IZUMO3 (IZUMO family member 3)
- KIF17 (kinesin family member 17)
- KIF4A (kinesin family member 4A)
- KIF4B (kinesin family member 4B)
- KLC1 (kinesin light chain 1)
- LRPPRC (leucine rich pentatricopeptide repeat containing)
- LY6K (lymphocyte antigen 6 family member K)
- MAP4 (microtubule associated protein 4)
- MERTK (MER proto-oncogene, tyrosine kinase)
- MROH2B (maestro heat like repeat family member 2B)
- MSGN1 (mesogenin 1)
- NDUFB11 (NADH:ubiquinone oxidoreductase subunit B11)
- NSF (N-ethylmaleimide sensitive factor, vesicle fusing ATPase)
- ODAD2 (outer dynein arm docking complex subunit 2)
- ODAD4 (outer dynein arm docking complex subunit 4)
- PLCB4 (phospholipase C beta 4)
- PMFBP1 (polyamine modulated factor 1 binding protein 1)
- PRSS55 (serine protease 55)
- PSMD7 (proteasome 26S subunit, non-ATPase 7)
- RAB11FIP5 (RAB11 family interacting protein 5)
- REEP6 (receptor accessory protein 6)
- RP2 (RP2 activator of ARL3 GTPase)
- RPAP3 (RNA polymerase II associated protein 3)
- RPS27A (ribosomal protein S27a)
- RSPH1 (radial spoke head component 1)
- RSPH9 (radial spoke head component 9)
- SCNN1A (sodium channel epithelial 1 subunit alpha)
- SLC26A3 (solute carrier family 26 member 3)
- SLC26A8 (solute carrier family 26 member 8)
- SLC8A3 (solute carrier family 8 member A3)
- SLC9B1 (solute carrier family 9 member B1)
- SORD (sorbitol dehydrogenase)
- SPACA1 (sperm acrosome associated 1)
- SPACA3 (sperm acrosome associated 3)
- SPACA4 (sperm acrosome associated 4)
- SPACA7 (sperm acrosome associated 7)
- SPACDR (sperm acrosome developmental regulator)
- SPAG16 (sperm associated antigen 16)
- SPAG8 (sperm associated antigen 8)
- SPATA31A1 (SPATA31 subfamily A member 1)
- SPATA31A3 (SPATA31 subfamily A member 3)
- SPATA31A5 (SPATA31 subfamily A member 5)
- SPATA31A6 (SPATA31 subfamily A member 6)
- SPATA31A7 (SPATA31 subfamily A member 7)
- SPATA31F1 (SPATA31 subfamily F member 1)
- SPESP1 (sperm equatorial segment protein 1)
- SPINK2 (serine peptidase inhibitor Kazal type 2)
- SRPK2 (SRSF protein kinase 2)
- SSX2IP (SSX family member 2 interacting protein)
- SUGT1 (SGT1 assembly cochaperone of MIS12 kinetochore complex)
- TOPAZ1 (testis and ovary specific TOPAZ 1)
- TP53I11 (tumor protein p53 inducible protein 11)
- TRIP13 (thyroid hormone receptor interactor 13)
- TULP4 (TUB like protein 4)
- UBA52 (ubiquitin A-52 residue ribosomal protein fusion product 1)
- UBB (ubiquitin B)
- UBC (ubiquitin C)
- UBR4 (ubiquitin protein ligase E3 component n-recognin 4)
- ULK3 (unc-51 like kinase 3)
- USH2A (usherin)
- VPS37A (VPS37A subunit of ESCRT-I)
- WBP11 (WW domain binding protein 11)
- WDR54 (WD repeat domain 54)
